neuronal stem cell population maintenance
Canis lupus familiaris, Gene Ontology annotations

Any process in by an organism or tissue maintains a population of neuronal stem cells.

Identifier: GO:0097150
Parent terms: is a stem cell population maintenance
Aspect: biological process
Evidence codes: IEA electronic annotation

Genes annotated directly: involved in, IEA (5):
- MMP24 (matrix metallopeptidase 24)
- HES5 (hes family bHLH transcription factor 5)
- NOTCH1 (notch receptor 1)
- PROX1 (prospero homeobox 1)
- JAG1 (jagged canonical Notch ligand 1)
